Organism: Homo sapiens
Source: Harmonizome dataset CCLE Cell Line Gene Expression Profiles
Set type: cell line
Association: gene-cell line associations by differential expression of gene across cell lines
Measurement: gene expression by microarray

High expression (319):
CASP12, SLC24A1, PLCD4, SUGT1P1, CLEC1A, RAD21L1, GPR4, ECSCR, SNHG11, DRP2, COPS6, CDH5, TNIP3, PECAM1, BCL6B, TIE1, EGFL7, TMEM237, POMGNT1, ACOX2, TMEM39B, UTP25, ROBO3, ACTL8, CCDC85B,
ICAM2, SNX12, STEAP1B, PKIG, RASIP1, EBNA1BP2, HTR1D, TEK, APLN, CCM2L, TRAPPC3, SNRK, CFDP1, TMEM35A, TECPR1, FTCDNL1, GIMAP4, CLEC12B, MMRN2, MMRN1, S1PR1, RGS4, BCAR1, MLKL, PROCR,
BATF2, ESAM, TBC1D25, MPZL2, GSDMC, CYP20A1, ROBO4, PLEKHG5, FEZ2, CCDC68, BCAP29, VAMP5, TNFSF18, CMSS1, TMEM88, CD93, FLT1, HEY1, PALMD, SCP2, MERTK, CCDC178, STK40, PNO1, ZC3HC1,
SLC46A3, CLEC2B, FKBP1A, PBDC1, GCFC2, RNF25, ANGPT2, CSH1, SOX7, CFAP298, TMEM170A, CDC14A, ARHGAP24, FAM124B, YES1, ORAI1, PCDH12, ITGA10, OSCAR, FOXN2, DNAJC27-AS1, PCDHB1, CCDC85C, PNP, APH1B,
LRRC70, DUS4L, NOS3, VPS50, C8orf58, HEATR1, LOC643733, C5orf24, EOMES, RPL10, EDN3, KDR, NAGS, ELOVL1, ATL3, SCARF1, DFFA, CASS4, GBX2, PSMD13, GNL2, LSM10, LINC00471, SUSD5, UAP1,
PPIL3, IPO11, ALS2, BCL10, DUSP7, PGLYRP3, ZNF438, MCAM, TNFRSF10A, IGF2BP3, COG5, MYCT1, CHIC1, PCDHGC5, LRRC37A5P, DIMT1, CCDC86, TCP11, PPM1F, PPP1R3B, TLL1, CDK17, SERPIND1, SMIM2-AS1, PRUNE2,
FAM43A, UTP15, EIF3I, LOC541472, SNX29, MCFD2, FARSB, CSTF2, MRPL15, DECR1, VSTM1, CUBN, FLJ20712, ZFP69B, FRY, ARHGEF3, NMBR, TIPIN, LOC100129620, SLC35F2, TNMD, CTTNBP2NL, IWS1, HDAC8, GPATCH11,
SACS-AS1, GPKOW, UCHL5, CCDC15, CALCRL, PPM1J, EPHX4, ZNF800, BPIFA1, TOMM7, PFKFB1, UTP11, TMEM35B, AP4M1, IL1A, GLTP, MIR497HG, CTU2, PPP2R2A, HSCB, YRDC, EDDM3B, SF3A3, GIMAP1, SIGLEC16,
BCL7B, MBNL2, MYOZ2, TRMT2B, LIPT1, LOC100506014, ZNF2, OR10C1, IFT56, DHODH, POLR3G, LUZP1, AP4B1, ST6GALNAC4, FAM107A, GIMAP6, SEC14L1, ACOT7, DHDDS, TIMCC, SIRAL1, AFAP1L1, ZPR1, PVR, NEIL2,
LOC100507507, SHC1, ADTRP, TTLL2, SNIP1, CARD8, CARD16, MRPL52, PRKAG2, LINC00161, CLDN11, KLHL4, JAM3, KRTAP2-4, WIF1, TSLIG1, LACRT, TPK1, ZNF619, NIP7, IMPDH1, PSMB2, RABIF, UBXN8, ECE1,
CITED4, GLRX2, ANP32CP, TTC7B, TXNRD2, MYH16, SMIM12, SZRD1, ETS1, ACRV1, DUSP19, COL19A1, SCGB1C1, VEPH1, RFC2, ZEB1, SNAPC2, DHH, ERI1, PNPT1, RPE, BCS1L, CCDC172, CPM, RGS3,
CDC20, COMMD10, CTNNBIP1, STEAP1, SPATA12, LOC100130938, BIN1, RBM28, SF3B6, TYW3, ARPC1B, SEM1, ZNHIT6, KPNA6, H2BW2, GFM1, METTL8, AKNAD1, MGAT4A, PPY, WFIKKN2, MRPS5, CCNB3, C1orf50, OPN5,
MPP4, SEMA6B, EIF2B3, MTLN, RNF32, PFDN2, MBLAC2, SFR1, TMEM69, ZNF684, CBL, PIK3CB, IMP4, KLF2, DEFB119, WDR75, CSNK1G3, KLHL7, CDCP1

Low expression (82):
- MBL2 (mannose binding lectin 2)
- LOC642852
- TMEM129 (transmembrane protein 129, E3 ubiquitin ligase)
- ACTA1 (actin alpha 1, skeletal muscle)
- RNASET2 (ribonuclease T2)
- SURF1 (SURF1 cytochrome c oxidase assembly factor)
- FAM120B (family with sequence similarity 120 member B)
- CREG1 (cellular repressor of E1A stimulated genes 1)
- TULP4 (TUB like protein 4)
- TSPYL1 (TSPY like 1)
- BST1 (bone marrow stromal cell antigen 1)
- KLHDC2 (kelch domain containing 2)
- PDXDC1 (pyridoxal dependent decarboxylase domain containing 1)
- CCDC125 (coiled-coil domain containing 125)
- DGCR2 (DiGeorge syndrome critical region gene 2)
- GALT (galactose-1-phosphate uridylyltransferase)
- SOCS7 (suppressor of cytokine signaling 7)
- SMARCA4 (SWI/SNF related BAF chromatin remodeling complex subunit ATPase 4)
- RAB5B (RAB5B, member RAS oncogene family)
- PRR12 (proline rich 12)
- SLC25A46 (solute carrier family 25 member 46)
- PCMT1 (protein-L-isoaspartate (D-aspartate) O-methyltransferase)
- LOC339666 (uncharacterized LOC339666)
- TSPAN8 (tetraspanin 8)
- RTN4R (reticulon 4 receptor)
- CDK19 (cyclin dependent kinase 19)
- PIP5K1C (phosphatidylinositol-4-phosphate 5-kinase type 1 gamma)
- ZHX2 (zinc fingers and homeoboxes 2)
- CMA1 (chymase 1)
- PROSER3 (proline and serine rich 3)
- MMAB (metabolism of cobalamin associated B)
- MIB2 (MIB E3 ubiquitin protein ligase 2)
- REV3L (REV3 like, DNA directed polymerase zeta catalytic subunit)
- ZNF488 (zinc finger protein 488)
- KCNJ10 (potassium inwardly rectifying channel subfamily J member 10)
- ZNF292 (zinc finger protein 292)
- ARID1B (AT-rich interaction domain 1B)
- HMGB3 (high mobility group box 3)
- DCAF5 (DDB1 and CUL4 associated factor 5)
- TNFRSF21 (TNF receptor superfamily member 21)
- SENP6 (SUMO specific peptidase 6)
- YPEL3 (yippee like 3)
- MYO9A (myosin IXA)
- CYLD (CYLD lysine 63 deubiquitinase)
- SCAF8 (SR-related CTD associated factor 8)
- FBXO25 (F-box protein 25)
- ANKRD10 (ankyrin repeat domain 10)
- SLC67A1 (solute carrier family 67 member 1)
- HOOK2 (hook microtubule tethering protein 2)
- KCTD1 (potassium channel tetramerization domain containing 1)
- TSG101 (tumor susceptibility 101)
- FUCA1 (alpha-L-fucosidase 1)
- TMEM216 (transmembrane protein 216)
- CALCOCO1 (calcium binding and coiled-coil domain 1)
- MAGEA11 (MAGE family member A11)
- SH2D4A (SH2 domain containing 4A)
- PRNP (prion protein (Kanno blood group))
- DOP1A (DOP1 leucine zipper like protein A)
- NEDD4L (NEDD4 like E3 ubiquitin protein ligase)
- HMGB3P1 (high mobility group box 3 pseudogene 1)
- LMBRD1 (LMBR1 domain containing 1)
- IFNGR1 (interferon gamma receptor 1)
- HIPK2 (homeodomain interacting protein kinase 2)
- VEZF1 (vascular endothelial zinc finger 1)
- SVIP (small VCP interacting protein)
- ARRDC4 (arrestin domain containing 4)
- FIG4 (FIG4 phosphoinositide 5-phosphatase)
- AKT2 (AKT serine/threonine kinase 2)
- TRIOBP (TRIO and F-actin binding protein)
- SLC1A6 (solute carrier family 1 member 6)
- TUBBP5 (tubulin beta pseudogene 5)
- KDM4B (lysine demethylase 4B)
- DYRK2 (dual specificity tyrosine phosphorylation regulated kinase 2)
- PPM1A (protein phosphatase, Mg2+/Mn2+ dependent 1A)
- CABIN1 (calcineurin binding protein 1)
- BCR (BCR activator of RhoGEF and GTPase)
- ZDHHC13 (zDHHC palmitoyltransferase 13)
- FOXO3 (forkhead box O3)
- GCH1 (GTP cyclohydrolase 1)
- AHDC1 (AT-hook DNA binding motif containing 1)
- TMEM260 (transmembrane protein 260)
- TRANK1 (tetratricopeptide repeat and ankyrin repeat containing 1)

Gene set: TYKNU
